Relations of Homo sapiens B3GAT1 in curated interaction databases, through Pathway Commons

B3GAT1 interacts with ABCA3 (BioGRID) [PMID 34079125]; ACBD3 (BioGRID) [PMID 34079125]; ACSL3 (BioGRID) [PMID 34079125]; ADCY9 (BioGRID) [PMID 34079125]; AGPAT1 (BioGRID) [PMID 34079125]; ALDH3A2 (BioGRID) [PMID 34079125]; ANKLE2 (BioGRID) [PMID 34079125]; ANKRD26 (BioGRID) [PMID 34079125]; AP1AR (BioGRID) [PMID 34079125]; APBB1 (BioGRID) [PMID 34079125]; APBB2 (BioGRID) [PMID 34079125]; APC (BioGRID) [PMID 34079125]; APLP2 (BioGRID) [PMID 34079125]; APP (BioGRID) [PMID 34079125]; ARCN1 (BioGRID) [PMID 34079125]; ARF1 (BioGRID) [PMID 34079125]; ARFGAP2 (BioGRID) [PMID 34079125]; ARFGAP3 (BioGRID) [PMID 34079125]; ARFGEF1 (BioGRID) [PMID 34079125]; ARFIP1 (BioGRID) [PMID 34079125]; ARFIP2 (BioGRID) [PMID 34079125]; ARHGAP1 (BioGRID) [PMID 34079125]; ARL6IP5 (BioGRID) [PMID 34079125]; ATL1 (BioGRID) [PMID 34079125]; ATP1A1 (BioGRID) [PMID 34079125].
B3GAT1 interacts with ATP2B1 (BioGRID) [PMID 34079125]; ATP2C1 (BioGRID) [PMID 34079125]; ATP6AP2 (BioGRID) [PMID 34079125]; AUP1 (BioGRID) [PMID 34079125]; BCAP31 (BioGRID) [PMID 34079125]; BET1 (BioGRID) [PMID 34079125]; BET1L (BioGRID) [PMID 34079125]; BSG (BioGRID) [PMID 34079125]; BZW1 (BioGRID) [PMID 33961781]; C5orf15 (BioGRID) [PMID 34079125]; CAMLG (BioGRID) [PMID 34079125]; CANT1 (BioGRID) [PMID 34079125]; CANX (BioGRID) [PMID 34079125]; CASKIN2 (BioGRID) [PMID 33961781]; CAV1 (BioGRID) [PMID 34079125]; CCDC47 (BioGRID) [PMID 34079125]; CD99 (BioGRID) [PMID 34079125]; CDCA3 (BioGRID) [PMID 34079125]; CDK5RAP3 (BioGRID) [PMID 34079125]; CDKAL1 (BioGRID) [PMID 34079125]; CHCHD3 (BioGRID) [PMID 34079125]; CHMP7 (BioGRID) [PMID 34079125]; CISD2 (BioGRID) [PMID 34079125]; CKAP4 (BioGRID) [PMID 34079125]; CLCC1 (BioGRID) [PMID 34079125].
B3GAT1 interacts with CLCN7 (BioGRID) [PMID 34079125]; CLINT1 (BioGRID) [PMID 34079125]; CMTM7 (IntAct/BioGRID) [PMID 32296183]; COPG1 (BioGRID) [PMID 34079125]; CPD (BioGRID) [PMID 34079125]; CYB5A (BioGRID) [PMID 34079125]; DDRGK1 (BioGRID) [PMID 34079125]; DEPDC1B (BioGRID) [PMID 34079125]; DHCR7 (BioGRID) [PMID 34079125]; DHRS7 (BioGRID) [PMID 34079125]; DLG1 (BioGRID) [PMID 34079125]; DNAJC1 (BioGRID) [PMID 34079125]; DNAJC16 (BioGRID) [PMID 34079125]; DOLPP1 (BioGRID) [PMID 34079125]; DPH6 (BioGRID) [PMID 33961781]; DSC2 (BioGRID) [PMID 34079125]; DSC3 (BioGRID) [PMID 34079125]; DSG2 (BioGRID) [PMID 34079125]; EBAG9 (BioGRID) [PMID 34079125]; ECPAS (BioGRID) [PMID 33961781]; EFNB1 (BioGRID) [PMID 34079125]; EFNB2 (BioGRID) [PMID 34079125]; EHBP1 (BioGRID) [PMID 34079125]; EI24 (BioGRID) [PMID 34079125]; EIF2AK3 (BioGRID) [PMID 34079125].
B3GAT1 interacts with ELOVL2 (BioGRID) [PMID 34079125]; EMC8 (BioGRID) [PMID 34079125]; EMD (BioGRID) [PMID 34079125]; EPHA2 (BioGRID) [PMID 34079125]; EPN1 (BioGRID) [PMID 34079125]; ESYT1 (BioGRID) [PMID 34079125]; ESYT2 (BioGRID) [PMID 34079125]; FAF2 (BioGRID) [PMID 34079125]; FAM114A2 (BioGRID) [PMID 34079125]; FAM131B (BioGRID) [PMID 34079125]; FAM219A (BioGRID) [PMID 34079125]; FAM83B (BioGRID) [PMID 34079125]; FAM91A1 (BioGRID) [PMID 34079125]; FARP1 (BioGRID) [PMID 34079125]; FDFT1 (BioGRID) [PMID 34079125]; FGFRL1 (BioGRID) [PMID 34079125]; FKBP8 (BioGRID) [PMID 34079125]; FLOT2 (BioGRID) [PMID 34079125]; FLVCR1 (BioGRID) [PMID 34079125]; FNDC3A (BioGRID) [PMID 34079125]; FZD6 (BioGRID) [PMID 34079125]; GBF1 (BioGRID) [PMID 34079125]; GCC1 (BioGRID) [PMID 34079125]; GCC2 (BioGRID) [PMID 34079125]; GGA3 (BioGRID) [PMID 34079125].
B3GAT1 interacts with GINM1 (BioGRID) [PMID 34079125]; GJA1 (BioGRID) [PMID 34079125]; GJC1 (BioGRID) [PMID 34079125]; GOLGA2 (BioGRID) [PMID 34079125]; GOLGA3 (BioGRID) [PMID 34079125]; GOLGA4 (BioGRID) [PMID 34079125]; GOLGA5 (BioGRID) [PMID 34079125]; GOLGB1 (BioGRID) [PMID 34079125]; GOPC (BioGRID) [PMID 34079125]; GORASP2 (BioGRID) [PMID 34079125]; GOSR1 (BioGRID) [PMID 34079125]; GOSR2 (BioGRID) [PMID 34079125]; GPAT3 (BioGRID) [PMID 34079125]; GPAT4 (BioGRID) [PMID 34079125]; GPR107 (BioGRID) [PMID 34079125]; HGS (BioGRID) [PMID 34079125]; HIP1 (BioGRID) [PMID 34079125]; HIP1R (BioGRID) [PMID 34079125]; HLA-A (BioGRID) [PMID 34079125]; HLA-C (BioGRID) [PMID 34079125]; HLA-DMA (BioGRID) [PMID 21988832]; HM13 (BioGRID) [PMID 34079125]; HMOX2 (BioGRID) [PMID 34079125]; HNF4A (BIND) [PMID 14988562]; HSD17B12 (BioGRID) [PMID 34079125].
B3GAT1 interacts with IFNGR1 (BioGRID) [PMID 34079125]; IGF2R (BioGRID) [PMID 34079125]; INF2 (BioGRID) [PMID 34079125]; ITGB1 (BioGRID) [PMID 34079125]; ITM2B (BioGRID) [PMID 34079125]; ITM2C (BioGRID) [PMID 34079125]; ITPR1 (BioGRID) [PMID 34079125]; ITPR2 (BioGRID) [PMID 34079125]; ITPR3 (BioGRID) [PMID 34079125]; JAG2 (BioGRID) [PMID 34079125]; JPH1 (BioGRID) [PMID 34079125]; KCNB2 (BioGRID) [PMID 34079125]; KCNQ5 (BioGRID) [PMID 34079125]; KLHL36 (BioGRID) [PMID 33961781]; KTN1 (BioGRID) [PMID 34079125]; LBR (BioGRID) [PMID 34079125]; LEMD3 (BioGRID) [PMID 34079125]; LLGL1 (BioGRID) [PMID 34079125]; LMAN1 (BioGRID) [PMID 34079125]; LMF2 (BioGRID) [PMID 34079125]; LMNB1 (BioGRID) [PMID 34079125]; LMNB2 (BioGRID) [PMID 34079125]; LNPK (BioGRID) [PMID 34079125]; LPGAT1 (BioGRID) [PMID 34079125]; LRBA (BioGRID) [PMID 34079125].
B3GAT1 interacts with LRP5 (BioGRID) [PMID 34079125]; LRP6 (BioGRID) [PMID 34079125]; LRRC59 (BioGRID) [PMID 34079125]; LSG1 (BioGRID) [PMID 34079125]; LSR (BioGRID) [PMID 34079125]; LYN (BioGRID) [PMID 34079125]; MACO1 (BioGRID) [PMID 34079125]; MARK2 (BioGRID) [PMID 34079125]; MARK3 (BioGRID) [PMID 34079125]; MARVELD2 (BioGRID) [PMID 34079125]; MB21D2 (BioGRID) [PMID 34079125]; MBOAT7 (BioGRID) [PMID 34079125]; MIA3 (BioGRID) [PMID 34079125]; MINK1 (BioGRID) [PMID 34079125]; MMGT1 (BioGRID) [PMID 34079125]; MON2 (BioGRID) [PMID 34079125]; MOSPD2 (BioGRID) [PMID 34079125]; MTDH (BioGRID) [PMID 34079125]; MXRA7 (BioGRID) [PMID 34079125]; MYO6 (BioGRID) [PMID 34079125]; MYOF (BioGRID) [PMID 34079125]; NBAS (BioGRID) [PMID 34079125]; NBR1 (BioGRID) [PMID 34079125]; NDC1 (BioGRID) [PMID 34079125]; NECTIN2 (BioGRID) [PMID 34079125].
B3GAT1 interacts with NEO1 (BioGRID) [PMID 34079125]; NETO2 (BioGRID) [PMID 34079125]; NLGN1 (BioGRID) [PMID 34079125]; NLGN2 (BioGRID) [PMID 34079125]; NOTCH2 (BioGRID) [PMID 34079125]; NSDHL (BioGRID) [PMID 34079125]; NUMB (BioGRID) [PMID 34079125]; OCLN (BioGRID) [PMID 34079125]; OSBPL11 (BioGRID) [PMID 34079125]; OSBPL8 (BioGRID) [PMID 34079125]; PCYOX1 (BioGRID) [PMID 33961781]; PDXDC1 (BioGRID) [PMID 33961781, 34079125]; PDZD8 (BioGRID) [PMID 34079125]; PGRMC1 (BioGRID) [PMID 34079125]; PGRMC2 (BioGRID) [PMID 34079125]; PICALM (BioGRID) [PMID 34079125]; PKMYT1 (BioGRID) [PMID 34079125]; PLD3 (BioGRID) [PMID 34079125]; PLPP3 (BioGRID) [PMID 34079125]; POR (BioGRID) [PMID 34079125]; PPFIBP1 (BioGRID) [PMID 34079125]; PRAF2 (BioGRID) [PMID 34079125]; PREB (BioGRID) [PMID 34079125]; PRKCI (BioGRID) [PMID 34079125]; PSMD1 (BioGRID) [PMID 34079125].
B3GAT1 interacts with PTDSS1 (BioGRID) [PMID 34079125]; PTPN1 (BioGRID) [PMID 34079125]; RAB11A (BioGRID) [PMID 34079125]; RAB1A (BioGRID) [PMID 34079125]; RAB3GAP1 (BioGRID) [PMID 34079125]; RAB3GAP2 (BioGRID) [PMID 34079125]; RAB6A (BioGRID) [PMID 34079125]; RAB7A (BioGRID) [PMID 34079125]; RABL3 (BioGRID) [PMID 34079125]; RB1 (BioGRID) [PMID 33961781]; RER1 (BioGRID) [PMID 34079125]; RETREG1 (BioGRID) [PMID 34079125]; RHBDD2 (BioGRID) [PMID 34079125]; RHBDD3 (BioGRID) [PMID 34079125]; RIC1 (BioGRID) [PMID 34079125]; ROBO1 (BioGRID) [PMID 34079125]; ROBO2 (BioGRID) [PMID 34079125]; ROR2 (BioGRID) [PMID 34079125]; RPN1 (BioGRID) [PMID 34079125]; RPN2 (BioGRID) [PMID 34079125]; RPS27A (BioGRID) [PMID 34079125]; RRBP1 (BioGRID) [PMID 34079125]; RTL8C (BioGRID) [PMID 33961781]; SCAMP1 (BioGRID) [PMID 34079125]; SCAMP3 (BioGRID) [PMID 34079125].
B3GAT1 interacts with SCFD1 (BioGRID) [PMID 34079125]; SCYL3 (BioGRID) [PMID 34079125]; SDC2 (BioGRID) [PMID 34079125]; SEC16A (BioGRID) [PMID 34079125]; SEC22B (BioGRID) [PMID 34079125]; SEC23IP (BioGRID) [PMID 34079125]; SEC24A (BioGRID) [PMID 34079125]; SEC24B (BioGRID) [PMID 34079125]; SEC24C (BioGRID) [PMID 34079125]; SEC31A (BioGRID) [PMID 34079125]; SEC61B (BioGRID) [PMID 34079125]; SEC62 (BioGRID) [PMID 34079125]; SEC63 (BioGRID) [PMID 34079125]; SENP2 (BioGRID) [PMID 34079125]; SFT2D3 (BioGRID) [PMID 34079125]; SGMS1 (BioGRID) [PMID 34079125]; SH3GL1 (IntAct/BioGRID) [PMID 21988832]; SLC12A2 (BioGRID) [PMID 34079125]; SLC19A1 (BioGRID) [PMID 34079125]; SLC1A5 (BioGRID) [PMID 34079125]; SLC20A1 (BioGRID) [PMID 34079125]; SLC20A2 (BioGRID) [PMID 34079125]; SLC29A1 (BioGRID) [PMID 34079125]; SLC2A1 (BioGRID) [PMID 34079125]; SLC30A4 (BioGRID) [PMID 34079125].
B3GAT1 interacts with SLC30A5 (BioGRID) [PMID 34079125]; SLC30A6 (BioGRID) [PMID 34079125]; SLC30A7 (BioGRID) [PMID 34079125]; SLC33A1 (BioGRID) [PMID 34079125]; SLC35B2 (BioGRID) [PMID 34079125]; SLC35F2 (BioGRID) [PMID 34079125]; SLC38A1 (BioGRID) [PMID 34079125]; SLC38A2 (BioGRID) [PMID 34079125]; SLC39A10 (BioGRID) [PMID 34079125]; SLC39A14 (BioGRID) [PMID 34079125]; SLC39A6 (BioGRID) [PMID 34079125]; SLC3A2 (BioGRID) [PMID 34079125]; SLC4A2 (BioGRID) [PMID 34079125]; SLC4A7 (BioGRID) [PMID 34079125]; SLC5A3 (BioGRID) [PMID 34079125]; SLC6A15 (BioGRID) [PMID 34079125]; SLC6A6 (BioGRID) [PMID 34079125]; SLC6A8 (BioGRID) [PMID 34079125]; SLC7A1 (BioGRID) [PMID 34079125]; SLC7A2 (BioGRID) [PMID 34079125]; SLC7A5 (BioGRID) [PMID 34079125]; SLC9A1 (BioGRID) [PMID 34079125]; SMCR8 (BioGRID) [PMID 34079125]; SMIM12 (BioGRID) [PMID 34079125]; SMPD4 (BioGRID) [PMID 34079125].
B3GAT1 interacts with SNAP23 (BioGRID) [PMID 34079125]; SNAP29 (BioGRID) [PMID 34079125]; SNAP47 (BioGRID) [PMID 34079125]; SNX2 (BioGRID) [PMID 34079125]; SNX3 (BioGRID) [PMID 34079125]; SOAT1 (BioGRID) [PMID 34079125]; SPCS2 (BioGRID) [PMID 34079125]; SPRY4 (BioGRID) [PMID 34079125]; SPTBN2 (BioGRID) [PMID 34079125]; SQSTM1 (BioGRID) [PMID 34079125]; SRP54 (BioGRID) [PMID 34079125]; SRPRA (BioGRID) [PMID 34079125]; SSR1 (BioGRID) [PMID 34079125]; STAM (BioGRID) [PMID 34079125]; STAM2 (BioGRID) [PMID 34079125]; STAT1 (BioGRID) [PMID 33961781]; STBD1 (BioGRID) [PMID 34079125]; STEAP1 (BioGRID) [PMID 34079125]; STEAP3 (BioGRID) [PMID 34079125]; STIM1 (BioGRID) [PMID 34079125]; STIM2 (BioGRID) [PMID 34079125]; STIP1 (BioGRID) [PMID 34079125]; STK26 (BioGRID) [PMID 33961781]; STOM (BioGRID) [PMID 34079125]; STT3B (BioGRID) [PMID 34079125].
B3GAT1 interacts with STX10 (BioGRID) [PMID 34079125]; STX12 (BioGRID) [PMID 34079125]; STX18 (BioGRID) [PMID 34079125]; STX5 (BioGRID) [PMID 34079125]; STX6 (BioGRID) [PMID 34079125]; STX7 (BioGRID) [PMID 34079125]; STX8 (BioGRID) [PMID 34079125]; SUN1 (BioGRID) [PMID 34079125]; SV2A (BioGRID) [PMID 34079125]; SYAP1 (BioGRID) [PMID 34079125]; SYNE1 (BioGRID) [PMID 34079125]; SYNE2 (BioGRID) [PMID 34079125]; TACC1 (BioGRID) [PMID 34079125]; TBC1D8 (BioGRID) [PMID 34079125]; TEX264 (BioGRID) [PMID 34079125]; TFRC (BioGRID) [PMID 34079125]; TJAP1 (BioGRID) [PMID 34079125]; TMCO1 (BioGRID) [PMID 34079125]; TMEM109 (BioGRID) [PMID 34079125]; TMEM115 (BioGRID) [PMID 34079125]; TMEM131 (BioGRID) [PMID 34079125]; TMEM165 (BioGRID) [PMID 34079125]; TMEM199 (BioGRID) [PMID 34079125]; TMEM209 (BioGRID) [PMID 34079125]; TMEM230 (BioGRID) [PMID 34079125].
B3GAT1 interacts with TMEM38B (BioGRID) [PMID 34079125]; TMEM51 (BioGRID) [PMID 34079125]; TMEM59 (BioGRID) [PMID 34079125]; TMEM87A (BioGRID) [PMID 34079125]; TMEM9 (BioGRID) [PMID 34079125]; TMF1 (BioGRID) [PMID 34079125]; TMPO (BioGRID) [PMID 34079125]; TMX1 (BioGRID) [PMID 34079125]; TMX4 (BioGRID) [PMID 34079125]; TNPO2 (BioGRID) [PMID 33961781]; TOR1AIP1 (BioGRID) [PMID 34079125]; TOR1AIP2 (BioGRID) [PMID 34079125]; TPD52L2 (BioGRID) [PMID 34079125]; TRIM13 (BioGRID) [PMID 34079125]; TRIP11 (BioGRID) [PMID 34079125]; TRPM7 (BioGRID) [PMID 34079125]; TUBA4A (BioGRID) [PMID 33961781]; TXNL1 (BioGRID) [PMID 34079125]; TYW1B (BioGRID) [PMID 34079125]; UBA52 (BioGRID) [PMID 34079125]; UBB (BioGRID) [PMID 34079125]; UBC (BioGRID) [PMID 34079125]; UBE2J1 (BioGRID) [PMID 34079125]; UBIAD1 (BioGRID) [PMID 34079125]; UBXN4 (BioGRID) [PMID 34079125].
B3GAT1 interacts with UBXN8 (BioGRID) [PMID 34079125]; UNC5B (BioGRID) [PMID 34079125]; UNC5C (BioGRID) [PMID 34079125]; USE1 (BioGRID) [PMID 34079125]; USO1 (BioGRID) [PMID 34079125]; USP24 (BioGRID) [PMID 33961781]; USP32 (BioGRID) [PMID 34079125]; VAMP2 (BioGRID) [PMID 34079125]; VAMP3 (BioGRID) [PMID 34079125]; VAMP4 (BioGRID) [PMID 34079125]; VAMP7 (BioGRID) [PMID 34079125]; VANGL1 (BioGRID) [PMID 34079125]; VANGL2 (BioGRID) [PMID 34079125]; VAPA (BioGRID) [PMID 34079125]; VAPB (BioGRID) [PMID 34079125]; VEZT (BioGRID) [PMID 34079125]; VMP1 (BioGRID) [PMID 34079125]; VPS13B (BioGRID) [PMID 34079125]; VPS45 (BioGRID) [PMID 34079125]; VPS51 (BioGRID) [PMID 34079125]; VRK2 (BioGRID) [PMID 34079125]; VTI1A (BioGRID) [PMID 34079125]; WDR41 (BioGRID) [PMID 34079125]; WWOX (BioGRID) [PMID 34079125]; YES1 (BioGRID) [PMID 34079125].
B3GAT1 interacts with YIF1A (BioGRID) [PMID 34079125]; YIPF3 (BioGRID) [PMID 34079125]; YKT6 (BioGRID) [PMID 34079125]; ZC3HAV1 (BioGRID) [PMID 34079125]; ZFYVE16 (BioGRID) [PMID 34079125]; ZFYVE9 (BioGRID) [PMID 34079125]; ZMPSTE24 (BioGRID) [PMID 34079125].